Sec62
Mus musculus, miEAA, miRTarBase mature

microRNAs (7):
mmu-miR-466f-3p, mmu-miR-466i-3p, mmu-miR-223-3p, mmu-miR-669c-3p, mmu-miR-703, mmu-miR-466q, mmu-miR-467f
